cytolytic granule membrane
Sus scrofa, Gene Ontology annotations

The lipid bilayer surrounding the cytolytic granule.

Identifier: GO:0101004
Parent terms: is a lysosomal membrane; part of cytolytic granule
Aspect: cellular component
Evidence codes: IEA electronic annotation

Genes annotated directly (4):
- STXBP2 (syntaxin binding protein 2): is active in, IEA | located in, IEA
- ARL8B (ADP ribosylation factor like GTPase 8B): located in, IEA
- NKG7 (natural killer cell granule protein 7): located in, IEA
- LAMP1 (lysosomal associated membrane protein 1): located in, IEA
